# YANK2 (serine/threonine kinase 32B)

Organism: Homo sapiens
Source: KEA3, The Kinase Library library
Content: substrates predicted from peptide-array kinase motifs

Predicted substrates (862):
RAB27A, ZCCHC17, REEP4, TMEM45A, ZBTB14, S100A14, EYA4, LTF, FMNL2, APC, TRIM2, MYCT1, MYH9, DENND2C, TNS2, IRAK4, HIVEP1, SHROOM3, MBP, PTPN12, REEP3, PPP1R13L, DNMT1, TTN, DAPK1,
FTO, FOXO4, H3-3B, CCDC85C, FRY, MGP, NEB, FRS2, PTPRZ1, NUCB1, SORBS1, FAM53C, DSG2, PPP1R12A, PKMYT1, THRAP3, SRF, LYST, DDA1, EEF2K, EZH2, DVL3, PLEK, CKM, HSPB7,
UNC119B, PDE4B, ATRX, SART1, SYNM, HECTD3, H3C10, NCAPD3, RAB44, ZNF574, SRSF10, PALMD, RACK1, PACSIN2, CAMSAP1, HDAC2, TCF20, ADAMTS19, PLEKHF1, VAV3, TJP2, NOP2, NCKAP5L, RSF1, TPD52L2,
SVIL, KCNB2, TARDBP, ESPL1, EIF4B, PTK6, PDE3B, UTRN, TMEM201, GTF2I, CHD1L, H2BC9, RBM15B, PRPF38B, R3HDM1, PTPN1, ACTG1, GNAQ, GIT2, PIK3AP1, FGA, H3C15, GRWD1, ZFYVE16, EEPD1,
ACTA2, MYH2, SBDS, SPART, PECAM1, UBR5, BAG1, NRF1, GPR37L1, H2BC6, H2BC4, HIVEP2, PTGFRN, SACK1B, CDC42EP1, CDK11A, ACAP1, ZFHX3, SALL3, KIF2C, SMARCA2, BRSK1, IL16, H2BC5, LMO7,
BNIP3, RAB3IL1, RAB3B, TRIM24, DISP2, TMEM74, SENP3, SHANK3, MYO9B, MAP3K3, CEP97, KCNH2, TNNI1, HMGXB4, NUP93, PIK3CB, RIMS1, INO80, CTNNB1, GORASP1, RPL19, RAB11FIP3, BLZF1, CLCN6, ARHGAP25,
TRPM7, UTP14A, WIPF2, SACK1H, CDR2L, LGMN, NEDD1, CAMSAP2, DAPK3, NKD1, SUPT16H, ASH1L, CREBBP, LIMCH1, CD226, H3-3A, MAP4K2, TRIM3, SPRY2, CCM2L, FRMD8, DCLK2, ADD2, GCH1, RAP1GAP2,
PLCG2, MELK, INF2, ZNF318, CGNL1, ARHGAP15, PPP1R12C, AQP5, EP300, KCTD12, AHSA1, NHSL2, PAK1, BRSK2, SYNJ1, INPP5D, GSE1, H2BC10, DMTN, H3C7, COBL, AGL, SMARCA4, CASP3, POU5F1,
MIS18BP1, RAB3D, MAP7D1, PELP1, PLEC, CACNA1C, APOBR, ADAR, ARHGEF12, NHSL1, SPIRE2, VDAC1, OSBPL10, STK10, LSP1, DROSHA, LBH, TAGLN, TAF2, PREX1, PLEKHA6, KIF14, ARHGAP39, MIP, ARMC1,
AKAP5, TMIGD2, CCNF, RIOK2, TSPYL2, ACTC1, PHB2, SEC62, RPS3A, H3C3, HSPA5, NKAP, ACTN1, RAB42, STAM2, PRKRA, CCR5, CAMKK1, H2BC18, AR, SPIRE1, RBM12B, PDPK1, GPR161, ZNF316,
TERF1, ZNF622, NOXO1, MET, PAK2, NPAT, EPB41L4B, ARHGEF17, PPDPF, IFT81, AKNA, RELA, PFKFB3, TNRC6C, SH3BP2, SNW1, NFIC, MTDH, ZNF202, IFNGR1, CASK, RAB27B, STK24, EFS, NR1H4,
ABRAXAS1, JPH1, ZNF106, TNFRSF1A, ICAM3, TACC3, LUC7L2, ELMO1, DAG1, RUNX3, XRCC5, ZC3HAV1, PTGER4, EIF2AK3, SLK, FERMT3, STXBP4, KCNJ16, S1PR1, RNF169, MAT2B, CHGB, PDZD2, ARAP1, NEDD4L,
SGTB, TRIO, LRCH4, LAD1, ATRIP, ENTR1, ITPRID2, ABL2, FER, MADD, OXR1, NUMA1, ADD1, H3C4, NOL10, ZNF280D, CDC37, AIFM1, STK4, SLC4A2, CTDSPL2, RYR1, PAQR3, ACIN1, CASKIN2,
PDIA4, PTPRB, MYO18A, IRS1, AHNAK2, LMBRD2, GCSAML, TRAF2, NHERF1, PPP1CC, EHBP1L1, NDRG2, HDAC1, SLC9A1, HIPK2, TBC1D14, PHF2, THSD1, RAB35, PLPP7, DHX30, MAP3K11, TBC1D16, GLUL, UTP15,
PDE4C, RAB3A, CABLES1, TMEM209, SMPD3, NES, SENP7, RUNX2, HMBOX1, H2BC21, CUL7, MAP3K4, BORCS6, TMEM131, RCN1, MYBBP1A, SLC12A5, LPAR1, DCLRE1C, AEBP2, KCTD10, CDC25B, ZFC3H1, SAMHD1, PPP1CA,
DAPP1, PHKB, BMPER, ARHGAP29, DENND4C, SLC9A3, ASAP1, GABRB3, XK, U2SURP, CRTC1, RBM39, NDN, ABLIM1, RAB10, RSRC2, AP1AR, PDE8A, ABI1, CCNY, LMNA, CCT7, H2BC14, SRRM2, HEBP2,
RPS2, MAPK7, MYCN, ACTA1, AVPR1A, SMC1A, WDR82, SCAF1, PIK3R6, MED13L, DDX39A, CDK11B, PPP1R3G, MYO7B, REV3L, MUC1, GTF3C1, ADRA1A, LIMD2, ARPC1B, NELFE, PLD2, HMOX1, VCP, ZZEF1,
DDX56, ASPM, TERF2, KIAA1671, COL17A1, FXYD1, RYR2, CHRM1, WNK1, IMMT, HASPIN, DES, ARHGAP23, ACTN2, ITPR2, RIGI, HEXIM1, KLF10, LUZP1, POLR3D, SHC1, SLAIN2, TWIST1, OGFR, RB1,
FOXO3, LSM14A, PDLIM2, PHLDB2, THUMPD1, APBA3, TOPBP1, TRIM65, PLEKHO1, STK38, RPTOR, PIP5K1A, SETD1A, RPL18A, WFS1, STMN3, EVL, PLD1, POM121, CDCA2, SRSF8, SEC23A, TP53, NIBAN1, MTMR1,
KCTD3, MYO1C, ADD3, BTK, MIDEAS, PLK1, PGRMC1, CASP7, MED12, ALX1, ARHGEF26, TERF2IP, GCLM, TPD52L1, UGDH, NOP58, PLIN2, PLCL2, RAF1, BARD1, PPHLN1, PRKCD, TPD52, EPS8L1, AKAP6,
RDX, IGF1R, RIPOR2, FLII, NUMB, PAK3, ANKHD1, MDN1, H2BC15, CEP170, LARP7, MCM3, POLE, FHOD1, MTCL2, CLK4, NSD3, CARHSP1, KIF3A, MYH7, SPON1, SCYL2, JAML, ADRA2C, RBMX,
SORBS2, ACTB, SNX15, TANC1, ADRA1D, HTR2A, RAB8B, H2BC7, TBC1D4, CCDC6, JAK1, SRSF2, CDK16, ACTN4, LRCH3, RICTOR, YWHAQ, ILK, DDX41, RERE, KCNIP3, HYCC1, EHBP1, RGS19, KIF20A,
CYTH2, PPP6R3, SERPINB5, PASK, PFN1, ABHD15, RBM17, RPS6KC1, BLM, AKAP12, SCAF11, SON, NAV2, RNF123, IRAG2, H2BC12L, AKT1S1, ARHGEF28, ITPR3, PKP3, AMPH, RRBP1, EI24, PLIN5, LSR,
SFMBT1, PIP5K1C, TTK, SIPA1L2, MYOD1, LARP4B, MAD2L1, HSPA8, STRN3, GART, F2R, RPL13, PANK4, ADCY5, EIF3A, RBM27, EML4, ATXN3, TAL1, H3C13, PUM1, HMGN1, KIAA0930, NBEAL2, H3-4,
MAP6, USP35, TMEM35A, TYR, AUTS2, SP1, AMBRA1, CDV3, CCDC138, PSIP1, CTNND1, SLC20A1, KIF19, GOLGA4, KCNK2, BRAF, EPRS1, KCNK5, MSN, HSPA4, ETS2, SLTM, MAP2K4, GPR15, H3-7,
ERBB2, NUDC, DOCK6, ZC3H13, PDE3A, BLVRA, PITPNM3, OXSR1, CAMSAP3, MYH14, TMEM123, H3C14, IGFBP5, ARAP3, SH3KBP1, SAMD9, ARPC5, ACTG2, TMPO, RIN2, DSP, PNISR, MZF1, FOXO1, MYO9A,
PDE4DIP, H3C8, CTR9, FRMD4B, RAB11FIP1, KIF4A, DNAJC11, KCNJ3, LCK, ENAH, ZNF507, CHAF1A, LBHD2, CLK1, CEP170B, SUCLG1, ATP2A2, RFX3, DDX5, CAD, SPAG7, H3C6, RASSF1, KPNA3, ARCN1,
ZBTB48, PLCG1, NCOR2, RASAL2, ELAVL1, BCORL1, H2BC13, SRPK2, SLX9, PLEKHG3, TNRC18, PHF3, PGAM2, PROSER2, PIGB, H2BC12, PHIP, PPARGC1A, TNFRSF18, NFE2L2, H3C2, SYNPO2L, G3BP2, SYNPO, RAB3C,
NCOR1, TJP1, ASAP2, ARPP21, PRUNE2, EGFR, GSK3A, ALKBH5, UBASH3B, H2BC8, FRYL, RGS18, AKT1, SBNO1, RIMS2, TMEM63B, PLN, MYOM3, PLPP6, CLK2, TTBK2, IL9R, TXLNG, RAB8A, PHF8,
VIRMA, RAB1B, ILF2, ATP7A, CDKN2A, YAP1, SRSF4, MPRIP, HSPG2, PDE4D, SF3B1, AQP2, TOPORS, TRIM56, LTB4R2, SUGP2, RBM5, TNFRSF10A, PTEN, CASP8AP2, SLC12A2, PRKCA, INPP5J, DEF6, PDGFRB,
TRMT6, SRSF3, FOXG1, FANCE, PAPOLG, RBM6, CCDC88A, TSC2, JARID2, NLK, PLEKHG4B, MYBPC1, IL2RA, XRCC6, ARHGAP18, H3C1, ANLN, DLG1, PODXL, SH2D3A, EXPH5, PPP1CB, ADARB1, ABCC4, HSP90AB1,
FOXK1, RBPJ, MTMR4, VDAC2, KCNJ1, GIT1, CRTC2, TACC1, VCL, PRRG4, NEK9, ACTR8, RTKN, PLK4, FGD3, AHCTF1, MXRA5, H3C12, CD36, STK11, H2BC26, DOCK7, PDE4A, P4HB, IRF2BP2,
PKN2, DUS2, ARHGEF18, ZRANB1, NCF4, FLNC, SNRPA, ARHGAP21, H3C11, PNP, ZBTB21, NSD2, KDM5B, SLC10A2, RAB29, CDC42BPA, UBE2S, HK2, PDE7A, RIC1, POU3F2, EZR, HNRNPM, MEFV, CASP9,
NOTCH4, NHSL3, HAUS8, PLEKHA7, SSB, FGD5, CHD2, INCENP, PSMA2, SNRK, INVS, NUMBL, OBSCN, SLC66A2, MECP2, FKBP15, SLITRK4, FAM135A, RAPH1, DNAJC1, TACC2, SLX4, RASA1, TBC1D10B, RAB1A,
SRRM1, ERBB4, VIPAS39, PARD3, TAOK1, STX1A, NECTIN2, SAFB2, KDM5A, PPL, TRIM33, PPIP5K1
